# Diastolic Dysfunction

Organism: Mus musculus
Source: Rat Genome Database disease ontology annotations
Evidence codes: IMP mutant phenotype; ISO sequence orthology

Genes annotated directly (4):
- Acacb (acetyl-Coenzyme A carboxylase beta): IMP PMID:27693463
- Lepr (leptin receptor): ISO PMID:28746409; ISO PMID:32710530 | treatment, ISO PMID:33568522
- Ndufb5 (NADH:ubiquinone oxidoreductase subunit B5): ISO PMID:26790384
- Ryr2 (ryanodine receptor 2, cardiac): ISO from ClinVar PMID:25741868

Identifier: DOID:9003631
Parent terms: is a Ventricular Dysfunction
